Organism: Homo sapiens
Source: DSigDB
Evidence: approved drug, PubChem bioassay activity

Targets (3):
- DPP9 (dipeptidyl peptidase 9): IC50 20.0 uM
- DPP4 (dipeptidyl peptidase 4): IC50 0.006 uM
- DPP8 (dipeptidyl peptidase 8): IC50 11.0 uM

Compound: Sitagliptin phosphate
